# P00049 Parkinson disease

Organism: Homo sapiens
Source: miEAA, miRWalk Pathways mature

microRNAs (147):
hsa-miR-296-3p, hsa-miR-21-5p, hsa-miR-151a-5p, hsa-miR-615-3p, hsa-miR-93-5p, hsa-miR-15a-5p, hsa-miR-103a-3p, hsa-miR-128-3p, hsa-let-7c-5p, hsa-miR-192-5p, hsa-miR-200a-3p, hsa-miR-122-5p, hsa-miR-200c-3p, hsa-miR-130b-5p, hsa-miR-32-5p, hsa-miR-505-3p, hsa-miR-146a-5p, hsa-let-7e-5p, hsa-miR-519a-3p, hsa-miR-423-3p, hsa-miR-346, hsa-miR-215-5p, hsa-miR-197-3p, hsa-miR-30b-5p, hsa-miR-142-3p,
hsa-miR-193b-3p, hsa-miR-23b-3p, hsa-miR-155-5p, hsa-miR-16-5p, hsa-miR-342-5p, hsa-miR-320b, hsa-miR-30c-5p, hsa-let-7f-5p, hsa-miR-140-3p, hsa-miR-378a-5p, hsa-miR-191-5p, hsa-miR-483-5p, hsa-miR-652-3p, hsa-miR-30a-3p, hsa-miR-30d-5p, hsa-miR-10a-5p, hsa-mir-31, hsa-miR-1180-3p, hsa-miR-450a-5p, hsa-miR-98-5p, hsa-miR-125b-5p, hsa-miR-940, hsa-miR-26b-5p, hsa-let-7a-5p, hsa-miR-455-3p,
hsa-miR-145-5p, hsa-miR-449b-5p, hsa-miR-143-3p, hsa-miR-92b-3p, hsa-miR-10b-5p, hsa-miR-23a-3p, hsa-miR-877-3p, hsa-miR-33a-5p, hsa-miR-196a-5p, hsa-miR-877-5p, hsa-miR-760, hsa-miR-34c-5p, hsa-miR-1-3p, hsa-miR-26a-5p, hsa-miR-30a-5p, hsa-miR-20a-5p, hsa-miR-99a-5p, hsa-miR-216b-5p, hsa-miR-22-3p, hsa-miR-373-3p, hsa-miR-27a-3p, hsa-miR-96-5p, hsa-miR-28-5p, hsa-miR-34b-5p, hsa-miR-153-3p,
hsa-miR-335-5p, hsa-miR-93-3p, hsa-miR-183-5p, hsa-miR-125a-5p, hsa-miR-181a-5p, hsa-miR-148b-3p, hsa-miR-149-5p, hsa-miR-1910-5p, hsa-miR-503-5p, hsa-miR-199a-3p, hsa-miR-7-5p, hsa-miR-106a-5p, hsa-miR-100-5p, hsa-miR-195-5p, hsa-miR-205-5p, hsa-miR-221-3p, hsa-miR-331-3p, hsa-miR-744-5p, hsa-miR-214-3p, hsa-miR-92a-3p, hsa-miR-34a-5p, hsa-miR-449a, hsa-miR-590-3p, hsa-miR-340-3p, hsa-miR-138-5p,
hsa-miR-30e-3p, hsa-miR-29c-3p, hsa-miR-18a-5p, hsa-miR-425-3p, hsa-miR-339-5p, hsa-miR-18a-3p, hsa-miR-484, hsa-miR-151a-3p, hsa-miR-1296-5p, hsa-let-7b-5p, hsa-miR-124-3p, hsa-miR-766-3p, hsa-miR-337-3p, hsa-miR-423-5p, hsa-miR-769-5p, hsa-miR-126-3p, hsa-miR-324-3p, hsa-miR-222-3p, hsa-miR-106b-5p, hsa-miR-30e-5p, hsa-miR-25-3p, hsa-miR-1229-3p, hsa-miR-1226-3p, hsa-miR-330-5p, hsa-miR-421,
hsa-miR-132-3p, hsa-miR-320a-3p, hsa-miR-324-5p, hsa-miR-424-5p, hsa-miR-378a-3p, hsa-miR-132-5p, hsa-miR-17-5p, hsa-miR-326, hsa-miR-186-5p, hsa-miR-140-5p, hsa-miR-328-3p, hsa-miR-107, hsa-miR-1301-3p, hsa-miR-15b-5p, hsa-miR-361-5p, hsa-miR-200b-3p, hsa-miR-375-3p, hsa-miR-27b-3p, hsa-miR-146b-5p, hsa-miR-185-5p, hsa-miR-141-3p, hsa-miR-24-3p
